Gene list: RT11284
Species: Homo sapiens
Database: Enrichr library DepMap WG CRISPR Screens Broad CellLines 2019
Set type: genes whose CRISPR knockout reduces the fitness of a cancer cell line
Resource: https://depmap.org/

Genes (284):
LST1, PPM1J, LARP1, KIF15, SNRPB2, TAF3, HES1, HCRTR1, CCP110, PABIR1, IPO4, SIPA1, KRT31, SETX, RC3H1, EAPP, RAC3, MRPS2, RFWD3, KRTAP21-1, FBXO28, ZNF469, TBP, KIF18B, C12orf56,
DHX38, SLC35B2, KRAS, ODR4, ZNF780B, XRCC1, NDUFS3, KIF2C, GTF2H2, PPP2R2A, RBM33, KIF22, PRP4K, FTCD, MRPL37, KLF7, CKAP2L, TM2D2, ABT1, PRODH2, FANCI, MRPL23, GATA3, ZNF629, CCDC78,
TULP1, CAPRIN1, ARID1B, VAC14, EXT1, NIPBL, MED31, WDR48, CAMLG, MTMR3, TEAD3, ADAR, C1orf74, C16orf86, GOLGA6L10, ATP2B4, TMEM165, TUBB4B, DPF2, CCDC144NL, HAAO, TAF12, ACOT12, RBM4, BRIP1,
PIGT, GTF2F1, IER3, WWTR1, FOXM1, SPG21, RHPN1, LIN52, CDC25A, CIT, PKNOX1, SLC25A28, TBL1XR1, CEPT1, KCNJ12, KRTAP10-9, SCO1, BRAT1, ARPC2, MACIR, RREB1, WASHC3, MRPS30, CSDE1, SP1,
GPHRA, EIF4EBP1, NSMCE4A, LTBP3, CYP4F2, COQ5, WRN, TPM4, SNAP29, DNAJA1, E2F1, E2F3, FBXO7, CLPS, PPP6R3, CAPN9, TRAF2, EEF1E1, RNF31, SFR1, LCMT1, ERCC4, CTU1, DDX39B, KRTAP13-1,
LTB4R2, MYO15A, FDX2, RAD1, INTS12, CEP135, SREBF1, HSPA8, LENG1, DPH2, FLII, FOXL2, TP63, GPR179, PTAR1, RRAGC, RAPGEFL1, TRIT1, ARHGEF7, KRTAP10-11, WDR86, UCHL5, OR4N2, IRF2BP2, FITM1,
PRAMEF5, KLF5, EXT2, SYNCRIP, SP2, LSM10, ADAT3, TWF1, PIK3CA, PDCL, ARF1, PSENEN, SPRR2G, UQCC2, SLX4, IPO5, MRPL22, KLHDC8A, STX4, DNMT1, PDK2, KIF20A, TFPT, MED24, TSC22D2,
RFFL, DDX19B, GRHL2, CRYBB3, RTKN, SGPP1, TVP23C, MZF1, VPS72, ZNF638, YPEL1, LIN54, TMEM127, MDM2, WDR62, CENPF, COG7, FGFR3, TMEM41B, TUBD1, CARM1, DTX2, TRNAU1AP, CHTOP, CDC25C,
WDR83, POLG, CAND1, ADAMTS7, COG5, VCPIP1, ELP4, ANKRD11, CCDC6, ABCG1, TIAM1, TBC1D28, FSAF1, RRAGA, SLX9, RNASEH2A, KRTAP19-8, IGSF3, SPINT2, CDCA3, RNH1, MRPL48, MARCHF5, LAP3, LAMTOR1,
ABCB10, PXN, SAP130, FANCD2, REXO2, UPF3A, NPIPB5, UFSP2, PCMTD2, DROSHA, ZNF658, NDUFV3, TRMT10C, KNTC1, RHEB, ZSWIM7, MRPS18C, WHAMM, WSB2, KMT2D, TRMT6, UBE2Z, PRPF39, PRR22, PTTG1,
ASH2L, GOLGA6B, RIMKLB, FANCM, TRMU, DMKN, ZNF511, GSC2, TREML2, KIFBP, PTDSS1, CNTROB, FAAP100, DPH1, BTF3, CEP55, BCL2L2, MAPRE1, ZC3H11A, DAXX, RMI2, CR1L, USH1G, CCDC144A, POTEI,
ISYNA1, SAMD4B, KRTAP19-3, ZBTB12, FANCA, GET4, FANCF, DGCR8, SSR2
